Organism: Homo sapiens
Source: miEAA, miRTarBase mature

microRNAs (4):
- hsa-let-7e-3p
- hsa-miR-331-3p
- hsa-miR-484
- hsa-miR-92b-3p

microRNA set: PHF23
